Organism: Homo sapiens
Source: Enrichr library TRANSFAC and JASPAR PWMs
Set type: genes with a predicted binding motif of a transcription factor near the promoter
Resource: http://jaspar.genereg.net/html/DOWNLOAD/

Genes (1303):
SEPTIN5, AAR2, ABCA3, ABCF3, ABHD1, ABHD11, ABHD12B, ABHD14B, ABITRAM, ACHE, ACKR3, ACSL1, ACSL5, ACVR1, ADAM10, ADAMTS16, ADAR, ADCY8, ADGRD1, ADH5, ADIPOR1, ADRA2A, ADRB1, AFF2, AFMID,
AGAP3, AGFG2, AIF1, AK4, AK5, AK7, AKT1S1, ALDH3A1, ALPI, AMER1, AMIGO1, AMPD1, AMZ1, ANAPC11, ANGPT1, ANGPT4, ANGPTL6, ANKLE2, ANKRD13C-DT, ANKRD30A, ANKRD37, ANP32E, ANTXR1, ANXA11, AP1AR,
AP1S1, AP2A2, AP3B2, APEX2, APLN, APMAP, APOLD1, APRT, AREG, ARHGAP26, ARHGDIA, ARHGDIG, ARHGEF17, ARHGEF28, ARHGEF4, ARHGEF40, ARK2C, ARL14EP, ARMCX5, ARMCX5-GPRASP2, ARPC2, ARPIN, ARPIN-AP3S2, ARRB1, ARRDC2,
ARSA, ASAP2, ASCL1, ASH1L, ASPHD2, ATE1, ATF3, ATG3, ATL2, ATP1A3, ATP2A2, ATP6V0A1, ATP6V0D1, ATRN, AUTS2, AVPR2, AXL, AZI2, B3GALNT1, B3GNT4, BANP, BARD1, BCAP29, BCAR1, BCL11A,
BCL2, BCL7C, BDH1, BDNF, BEND2, BET1L, BHLHE40, BIK, BIRC6, BLVRB, BMPR2, BNC1, BRCA2, BRDT, BRF1, BRSK2, BTBD6, BTG3, C12orf75, C17orf58, C17orf75, C1orf94, C1QL2, C1QTNF2, C1QTNF8,
C1QTNF9, C21orf91, C22orf46P, C2CD2, C2CD4B, C3orf18, C3orf70, C4orf46, C5orf24, C6orf118, C9orf78, CABIN1, CACNA1B, CACNA1E, CACNB3, CALM3, CALML4, CALN1, CAMK1, CAMK2B, CAMLG, CAP2, CARHSP1, CARMIL1, CASP7,
CASP9, CAST, CBFA2T3, CBS, CBX4, CC2D2A, CCDC107, CCDC110, CCDC122, CCDC125, CCDC138, CCDC167, CCDC170, CCDC34, CCDC40, CCDC78, CCDC88A, CCM2, CCNA1, CCND3, CCNF, CCNL2, CCNQ, CCR9, CCSER1,
CCT7, CD109, CD248, CD276, CD300A, CD300LF, CD7, CDC26, CDC50A, CDCA2, CDCA7, CDCP2, CDH11, CDH15, CDKN1C, CDS1, CEBPA, CEBPE, CELF3, CEP170, CEP43, CEP63, CEP68, CEP78, CES4A,
CFAP46, CGGBP1, CGREF1, CHCHD6, CHD3, CHIC2, CHKA, CHMP1A, CHMP4A, CHN1, CHN2, CHRDL1, CHRM2, CHRNA4, CHTF18, CIC, CIDEC, CIPC, CIRBP, CITED1, CKAP4, CLASP1, CLDN11, CLEC12B, CLEC16A,
CLPB, CLSTN3, CMPK2, CMSS1, CMTM3, CMTM4, CNIH3, CNPPD1, COG1, COL18A1, COL23A1, COL4A5, COL4A6, COL5A1, COL7A1, COLEC12, COP1, COPB2, COQ8A, CORO2A, COX4I2, CPAMD8, CPN2, CPSF7, CPVL,
CRB3, CRBN, CREBBP, CRIPT, CRYBA2, CSF2RA, CSMD2, CSMD3, CSNK1G2, CSPG5, CTBP2, CTDSP2, CTF1, CTPS2, CTSC, CTSV, CUL7, CUL9, CUX1, CXCL2, CXCR4, CXXC5, CYB561, CYB5R2, CYCS,
CYGB, CYP2S1, DARS2, DAW1, DAZ1, DAZ2, DAZ3, DAZ4, DAZAP1, DBNDD2, DCBLD2, DCDC2, DDC, DDIT4L, DDT, DDX25, DDX3Y, DDX50, DDX51, DEFB132, DENND2B, DENND2C, DENND5B, DERL2, DEXI,
DHCR7, DHRS13, DHX15, DIO3, DIPK2A, DIXDC1, DKC1, DKKL1, DLK1, DLL3, DLX5, DMAC2, DMD, DMTF1, DMTN, DMXL1, DNAJA3, DNLZ, DOCK9, DOT1L, DPF1, DPH6, DPP6, DPP9, DPPA5,
DPYSL2, DPYSL3, DRC2, DRC5, DRC9, DSCAM, DSG2, DSTN, DUOX1, DUOXA2, DUSP14, DUSP8, DYNLRB2, DYNLT3, DYRK2, EBF3, ECE2, EDNRB, EEFSEC, EEPD1, EFNA5, EFR3A, EFR3B, EHBP1, EIF1B,
EIF4A3, EIF4B, EIF4E1B, EIF4ENIF1, EIF4G2, EIF4G3, EIF4H, EIPR1, ELF5, ELL2, ELN, ELOA, ELOC, EMC2, EMD, EML6, EN1, EN2, ENDOV, ENTPD2, EOLA1, EOLA2, EPHA4, EPO, ERICH4,
ERLIN1, ERP29, ESAM, ESR1, ESRRA, ESYT2, ETFDH, ETS1, ETS2, ETV3, EVA1C, EXOC4, EXOSC2, EZH1, F10, F11R, FAHD1, FAM114A1, FAM124A, FAM156A, FAM156B, FAM161B, FAM167A, FAM168B, FAM169BP,
FAM20C, FAM234B, FAM50B, FAM53A, FAM89A, FBLN7, FBXL14, FBXL20, FBXO11, FBXO31, FBXW11, FBXW2, FEM1C, FGD3, FGF13, FGF5, FGF8, FGFR2, FHIP1A, FHL1, FHOD1, FIG4, FIGNL1, FITM2, FKBP1B,
FLT3LG, FOS, FOSL2, FOXA2, FOXI1, FOXJ3, FOXL2NB, FOXO3, FOXQ1, FRAT1, FSD2, FTO, FTSJ1, FUS, FXYD1, FYN, FZR1, GABPB2, GAD1, GAK, GALNS, GATA1, GATA2, GCNT1, GCSAML,
GDAP2, GDF7, GDPGP1, GET1, GFOD1, GFRA1, GGN, GID4, GIGYF2, GJA3, GM2A, GMCL1, GNA15, GNAO1, GNB1, GNB3, GNB5, GOLGA6L6, GPC5, GPER1, GPN3, GPR139, GPR20, GPRC5B, GPS1,
GPS2, GPSM1, GRAMD1B, GRHPR, GRID1, GRIN1, GRIN2C, GRIN2D, GRINA, GRK4, GSR, GSTP1, GSTT1, GSTT2, GSTT2B, GUK1, H1-0, H2AC8, H2BC11, HAGHL, HAS3, HDAC6, HECTD1, HELZ2, HERC2,
HES1, HES3, HHIPL1, HIC1, HILPDA, HLA-G, HM13, HMGCS1, HMGN4, HMX1, HNF1A, HNRNPC, HNRNPD, HNRNPUL1, HOXD8, HPCAL1, HRAS, HS3ST2, HS3ST4, HSD11B1L, HSD11B2, HSD17B8, HSFX1, HSFX2, HSP90B1,
HSPA8, HSPD1, HSPG2, HTR2B, IBA57, ICAM1, ICE1, IDI1, IFI27L1, IFRD1, IFT140, IFT46, IGF2, IGSF9B, IKZF1, IKZF2, IKZF5, IL17RA, IL6ST, INHA, INPP4B, INSYN2A, INTS1, IRF7, IRX2,
ISLR, ISLR2, IZUMO2, JCAD, JOSD1, JUN, KANSL1L, KAT8, KATNIP, KBTBD3, KCNAB2, KCND3, KCNG1, KCNH3, KCNIP1, KCNJ12, KCNJ3, KCNJ4, KCNK1, KCNK10, KCNK13, KCNK9, KCNN4, KCNQ5, KCNT2,
KCTD21, KDELR2, KDM1A, KDM8, KDSR, KIAA1191, KIDINS220, KIF19, KIF26B, KIFC2, KITLG, KLHL10, KMT5C, KREMEN1, KREMEN2, KRR1, KRT17, KRT7, KRTAP10-4, KRTAP17-1, KRTAP4-4, KRTCAP2, LCN1, LCORL, LEF1,
LEPROT, LHX3, LHX5, LIAS, LIAT1, LIG1, LILRA2, LILRA6, LILRB3, LIM2, LIN54, LMO2, LOC100132288, LOC100287428, LOC100288797, LOC390940, LOC402778, LONRF1, LPAR3, LRCH4, LRFN2, LRFN4, LRP2, LRRC15, LRRC24,
LRRC25, LRRC27, LRRC34, LRRC40, LRRC56, LRRC57, LRRC75A, LRRFIP1, LRRK1, LSM11, LSM14B, LY6E, LYPD5, LZIC, MAB21L1, MAEL, MAFB, MAFF, MAFIP, MAGEC3, MAGI1, MAGI2, MAML3, MAMLD1, MAN2A2,
MANSC1, MAP2, MAP2K3, MAP3K12, MAP6, MAP7D2, MAPKAPK5, MATCAP1, MATN2, MB, MBOAT1, MCCC2, MCM10, MED12L, MEIS1, MEIS2, METTL21A, METTL22, METTL23, MGAT3, MGLL, MIB2, MID2, MIEF2, MIMS1,
MINDY2, MKLN1, MKNK2, MLLT3, MLLT6, MMP16, MN1, MND1, MNT, MOB2, MOB4, MORF4L2, MPHOSPH9, MPLKIP, MREG, MROH5, MRPL20, MRPL21, MRPS21, MSLN, MTA2, MTERF3, MTFR1, MTG2, MTIF3,
MTMR1, MTRNR2L5, MTRNR2L6, MUC1, MUC6, MXI1, MYC, MYH11, MYL12B, MYL2, MYL3, MYMK, MYO5A, MYO9A, NAA11, NAA15, NAB2, NADK, NADSYN1, NANS, NAV2, NCAN, NCAPD2, NCOR2, NDRG1,
NDRG2, NEBL, NEK6, NFATC4, NFIC, NFIL3, NFKB2, NFKBIA, NFYA, NICOL1, NIPA1, NKRF, NKTR, NKX2-2, NKX2-3, NME3, NMNAT1, NOMO1, NOMO2, NOTCH3, NPAS3, NPEPL1, NPHS2, NPM3, NR1H3,
NR2E1, NR2F2, NR4A2, NR4A3, NRF1, NRG3, NRGN, NRN1, NRP2, NTRK2, NTRK3, NTSR1, NTSR2, NUDCD2, NUDT13, NUDT3, OCA2, OLIG2, OLIG3, ONECUT1, OPHN1, OR2L13, ORMDL3, OTUD7B, P4HA2,
PABPC1, PACRGL, PACSIN1, PAGR1, PALD1, PALM2AKAP2, PANK1, PAPOLA, PAQR5, PARD6B, PASD1, PASK, PAX1, PAX2, PAXIP1, PBRM1, PBX4, PCDH17, PCDHGA11, PCOTH, PCP4, PCYT2, PDCD4, PDCD7, PDE1B,
PDE3A, PDE4A, PDE4B, PDGFB, PDIA6, PDPN, PDZD7, PEAR1, PEX13, PFN3, PGAP6, PGRMC2, PHB1, PHF13, PHPT1, PIAS4, PIBF1, PIGG, PIGP, PIK3CA, PINK1, PINX1, PIP4P1, PKD1, PKD1L1,
PKMYT1, PLD6, PLEC, PLEKHG5, PLEKHM3, PLPP2, PLPP4, PLPPR5, PMM2, PMP22, PNPLA8, POLD2, POLD3, POLR2K, POLR2L, POLR2M, POM121, POMK, POTEG, POTEH, POTEM, POU4F1, POU4F3, PPARA, PPARG,
PPAT, PPM1M, PPP1R13L, PPP1R14B, PPP1R21, PPP1R7, PPP1R8, PPP2R1A, PPP2R3B, PPP4R2, PPP4R3A, PPP6R3, PQBP1, PRC1, PRCP, PRDM8, PRDX1, PREPL, PRKAG2, PRKCQ, PRKCZ, PRKDC, PRKX, PRPF39, PRPF4,
PRPF6, PRSS3, PRSS8, PSD3, PSMB7, PSMB9, PTAFR, PTCHD1, PTCHD4, PTEN, PTGER1, PTGR1, PTHLH, PTPN6, PTPRA, PTPRD, PTPRE, PTS, PUF60, PXDN, R3HDML, RAB1B, RAB34, RAB3D, RAB40B,
RAB40C, RAB5C, RAB6C, RAB8A, RABEP2, RABL3, RAET1G, RALGAPA2, RALGDS, RALYL, RAMP3, RAP1A, RAP2B, RAPGEF6, RASA1, RASA3, RASD2, RASGEF1C, RASGRF1, RASGRP4, RBAK, RBFA, RBFOX1, RBFOX2, RBKS,
RBM11, RBM23, RBM27, RBP5, RBPJ, REEP1, REEP4, RELA, RELL2, RETREG2, RFPL2, RGMA, RGS9, RHBDL1, RHOA, RHOXF1, RIC8A, RIN1, RNF11, RNF139, RNF183, RNF19A, RNF207, RNF208, RNF220,
RNH1, RNMT, RNPS1, RPL11, RPL14, RPL22L1, RPL23A, RPL3, RPL39, RPL7A, RPS10, RPS10-NUDT3, RPS21, RPS9, RPTOR, RRAGD, RSPH1, RTP5, RWDD4, RYK, S100A14, S100A7A, SACK1C, SACK1F, SALL1,
SAMD10, SAMD11, SAMD14, SAMD4B, SAP25, SAPCD1, SAR1A, SARAF, SART3, SCAF4, SCML1, SCML2, SCN11A, SCN4A, SCN4B, SCNN1B, SCUBE3, SDC3, SDHAF2, SDR39U1, SDR42E1, SELENBP1, SELENOO, SEMA4F, SENP2,
SERBP1, SERTAD3, SERTAD4, SETMAR, SFMBT2, SGF29, SGIP1, SHMT1, SHOX, SIAE, SIGIRR, SIM1, SIRAL2, SIRT5, SIVA1, SKI, SKIDA1, SLC12A6, SLC12A9, SLC19A1, SLC1A1, SLC25A22, SLC25A39, SLC25A51, SLC25A6,
SLC29A3, SLC30A8, SLC35A1, SLC35A5, SLC35E1, SLC39A12, SLC3A2, SLC46A1, SLC5A6, SLC67A1-AS, SLC6A16, SLC6A19, SLC6A6, SLC7A2, SLC8A2, SLCO5A1, SLIT1, SLIT3, SLITRK1, SMAD1, SMAD6, SMAD7, SMAP2, SMARCD3, SMC2,
SMCHD1, SMIM14, SMOC2, SNAP25, SNCA, SNRPF, SNTB1, SNTG1, SNX12, SNX25, SNX33, SNX8, SOCS1, SON, SORBS2, SORCS3, SORL1, SOWAHA, SOX1, SOX14, SOX5, SP7, SPATC1L, SPATS2L, SPG21,
SPIRE1, SPRY1, SPTBN4, SRCAP, SREBF2, SRRM2, SRSF1, SS18, SSBP4, SST, ST6GAL2, STARD3NL, STAT3, STAU2, STC2, STIM1, STK25, STRA13, STRA6, STXBP2, STYXL1, SUCLG2, SULT4A1, SUPT5H, SV2B,
SV2C, SYNC, SYT15, SYT8, TACR1, TADA1, TAF5L, TAF6L, TAMM41, TARBP2, TATDN1, TBC1D1, TBC1D26, TBC1D28, TBCB, TBCD, TBKBP1, TBL1X, TBL1XR1, TBL3, TBXT, TCF7L1, TCFL5, TCP10L, TCP10L3,
TCP11L2, TECPR1, TECPR2, TENM4, TENT5A, TFAP2A, TFAP2E, TFDP1, TFDP3, TGIF1, THBD, THOP1, TIGAR, TIGD2, TIMM10B, TJP2, TK1, TMC6, TMEM101, TMEM11, TMEM119, TMEM121B, TMEM139, TMEM14C, TMEM158,
TMEM187, TMEM204, TMEM248, TMEM268, TMEM61, TMEM74B, TMEM86B, TMEM95, TMSB4Y, TMTC1, TNFSF14, TNRC6B, TOB2, TOMM20, TOR1B, TP53INP1, TPH2, TPRA1, TPTE, TRAF3, TRAPPC12, TRAPPC5, TRHDE, TRIB1, TRIM28,
TRIM33, TRIM71, TRMT1L, TRPC4, TRPM7, TRPS1, TRUB2, TSC22D3, TSNAXIP1, TSPAN4, TTC24, TTC4, TTC9, TTYH2, TUBB2B, TXN, TXNDC5, TXNL4A, UBAC1, UBE2QL1, UBE2V2, UBE3B, UBE3C, UBXN10, UCN2,
UCP2, UGDH, UNC13B, UQCR10, UQCRC2, UQCRHL, URB2, URGCP, USE1, USP1, USP10, USP19, USP20, UTF1, UVSSA, VAMP4, VASH1, VAV3, VAX2, VEGFB, VGF, VPREB3, VPS26B, VPS29, VPS33B,
VSTM2L, VWA1, WASHC3, WDCP, WDR26, WDR54, WDR81, WDSUB1, WIPI2, WNT2, WSCD1, WWC2, XG, XKR9, XRCC1, YIF1A, YIPF3, ZBTB1, ZBTB10, ZBTB12, ZBTB14, ZBTB16, ZBTB25, ZBTB35, ZC3H12A,
ZDHHC13, ZDHHC2, ZEB1, ZFAND5, ZFAT, ZFTRAF1, ZIC3, ZNF10, ZNF14, ZNF141, ZNF174, ZNF200, ZNF214, ZNF225, ZNF232, ZNF239, ZNF248, ZNF26, ZNF260, ZNF263, ZNF280D, ZNF296, ZNF302, ZNF331, ZNF384,
ZNF41, ZNF467, ZNF491, ZNF502, ZNF513, ZNF516, ZNF540, ZNF546, ZNF547, ZNF571, ZNF578, ZNF581, ZNF582, ZNF586, ZNF589, ZNF596, ZNF607, ZNF639, ZNF641, ZNF652, ZNF667, ZNF678, ZNF687, ZNF787, ZNF827,
ZNF860, ZSCAN1, ZSCAN25

Gene set: ARNT (human)
